# hereditary spastic paraplegia 10

Organism: Mus musculus
Source: Rat Genome Database disease ontology annotations
Evidence codes: IMP mutant phenotype; ISO sequence orthology

A hereditary spastic paraplegia that has material basis in mutation in the KIF5A gene on chromosome 12q13.

Genes annotated directly (1):
- Kif5a (kinesin family member 5A): IMP PMID:22466687; ISO from CTD; ISO from OMIM; 7 more

Identifier: DOID:0110763
Synonyms: autosomal dominant spastic paraplegia 10; autosomal dominant spastic paraplegia type 10; spastic paraplegia 10 with or without peripheral neuropathy; SPG10
Parent terms: is a autosomal dominant disease; is a hereditary spastic paraplegia
